NFATC2 (nuclear factor of activated T cells 2)
Homo sapiens, TFLink, small- and large-scale evidence

Targets (11):
- CDK4 (cyclin dependent kinase 4)
- CD40LG (CD40 ligand)
- TERT (telomerase reverse transcriptase)
- EGR3 (early growth response 3)
- IL2 (interleukin 2)
- MDM2 (MDM2 proto-oncogene)
- CTLA4 (cytotoxic T-lymphocyte associated protein 4)
- ENPP2 (ectonucleotide pyrophosphatase/phosphodiesterase 2)
- IFNG (interferon gamma)
- FOXP3 (forkhead box P3)
- CD3G (CD3 gamma subunit of T-cell receptor complex)
